nuclear import signal receptor activity
Schizosaccharomyces pombe, Gene Ontology annotations

Combining with a nuclear import signal (NIS) on a cargo to be transported, to mediate transport of the cargo through the nuclear pore, from the cytoplasm to the nuclear lumen. The cargo can be either a RNA or a protein.

Identifier: GO:0061608
Parent terms: is a nucleocytoplasmic carrier activity
Aspect: molecular function
Evidence codes: EXP inferred from experiment; IBA biological aspect of ancestor; IDA direct assay; IEA electronic annotation; IMP mutant phenotype; IPI physical interaction; ISO sequence orthology

Genes annotated directly (8):
- kap111 (karyopherin Kap111): enables, ISO; IBA
- sal3 (karyopherin/importin beta family nuclear import signal receptor Sal3): enables, IMP (has input cdc25; part of protein import into nucleus) PMID:12399381; IPI with rdp1 (has input rdp1; part of protein import into nucleus) PMID:22268381; IMP (has input clp1; part of protein import into nucleus) PMID:23297348; IBA
- cut15 (karyopherin alpha Cut15): enables, IDA (has input pap1; part of protein import into nucleus) PMID:15937127; IMP (has input cnd1; part of protein import into nucleus) PMID:18362178; IMP (has input cut14; part of protein import into nucleus) PMID:18362178; IDA PMID:9740803; 2 more
- imp1 (importin alpha family nuclear import signal receptor adaptor Imp1): enables, IDA (has input pap1; part of protein import into nucleus) PMID:15937127; IDA (part of protein import into nucleus) PMID:15937127; IMP (has input cdc48) PMID:25963819; IMP (has input rpn8) PMID:25963819; 3 more
- mtr10 (karyopherin Mtr10): enables, ISO; IBA
- kap123 (karyopherin/importin beta family nuclear import signal receptor Kap123): enables, EXP (has input nro1; part of protein import into nucleus) PMID:21481773; IBA
- opi10 (hikeshi family nuclear import carrier Opi10): enables, IDA (has input ssa2; part of protein import into nucleus) PMID:24768994; IBA
- msn5 (karyopherin): enables, ISO

Genes annotated directly: enables, IBA (6):
- kap104 (karyopherin/importin beta family nuclear import signal receptor Kap104)
- kap113 (karyopherin/importin beta family nuclear import signal receptor Kap113)
- kap114 (karyopherin/importin beta family nuclear import signal receptor Kap14)
- kap95 (karyopherin/importin beta family nuclear import signal receptor Kap95)
- nmd5 (karyopherin)
- nxt2 (nuclear import protein Nxt2)
